lympho-myeloid progenitor cell, bone marrow
Homo sapiens, Human Reference Atlas ASCT+B tables

Located in: Bone marrow
Organ: bone marrow
References: https://doi.org/10.1038/ni.1889

Gene markers (6):
- BCL11A (BCL11 transcription factor A)
- CD34 (CD34 molecule)
- IL2RG (interleukin 2 receptor subunit gamma)
- JCHAIN (joining chain of multimeric IgA and IgM)
- SOX4 (SRY-box transcription factor 4)
- SYK (spleen associated tyrosine kinase)

Protein markers (10):
CD14-, CD16-, CD19-, CD2-, CD3-, CD34+, CD38-, CD45RA+, CD56-, GYPA
